# TIGD5

Organism: Homo sapiens
Source: miEAA, miRTarBase mature

microRNAs (33):
hsa-miR-6870-5p, hsa-miR-6798-5p, hsa-miR-6764-5p, hsa-miR-149-3p, hsa-miR-3924, hsa-miR-4793-3p, hsa-miR-6883-5p, hsa-miR-1915-3p, hsa-miR-500a-3p, hsa-miR-4728-5p, hsa-miR-185-5p, hsa-miR-6804-3p, hsa-miR-4325, hsa-miR-4659b-3p, hsa-miR-7111-5p, hsa-miR-5698, hsa-miR-6871-5p, hsa-miR-6794-5p, hsa-miR-765, hsa-miR-6875-3p, hsa-miR-4306, hsa-miR-6825-5p, hsa-miR-3150b-3p, hsa-miR-7106-5p, hsa-miR-4723-5p,
hsa-miR-4784, hsa-miR-4716-3p, hsa-miR-5011-5p, hsa-miR-4644, hsa-miR-6785-5p, hsa-miR-4659a-3p, hsa-miR-5580-3p, hsa-miR-190a-3p
